positive regulation of hepatocyte growth factor receptor signaling pathway
Homo sapiens, Gene Ontology annotations

Any process that activates or increases the frequency, rate or extent of hepatocyte growth factor receptor signaling pathway.

Identifier: GO:1902204
Synonyms: activation of HGF receptor signaling pathway; activation of HGF receptor signalling pathway; positive regulation of HGF receptor signaling pathway; positive regulation of HGF receptor signalling pathway; up regulation of hepatocyte growth factor receptor signaling pathway; up regulation of HGF receptor signaling pathway
Parent terms: is a positive regulation of signal transduction; is a regulation of hepatocyte growth factor receptor signaling pathway
Regulates: positively regulates hepatocyte growth factor receptor signaling pathway
Aspect: biological process
Evidence codes: IBA biological aspect of ancestor; IDA direct assay

Genes annotated directly (1):
- ESM1 (endothelial cell specific molecule 1): involved in, IDA (occurs in embryonic cell (metazoa)) PMID:11590178; IBA
